Endoplasmic reticulum aminopeptidase 2 (ERAP2)
Therapeutic Target Database, literature-reported target

Gene: ERAP2
Synonyms: Leukocyte-derived arginine aminopeptidase; LRAP; L-RAP
Class: Peptidase
EC number: EC 3.4.11.-
Function: Peptide trimming is essential to customize longer precursor peptides to fit them to the correct length required for presentation on MHC class I molecules. Preferentially hydrolyzes the basic residues Arg and Lys. Aminopeptidase that plays a central role in peptide trimming, a step required for the generation of most HLA class I-binding peptides.

Drugs by highest clinical status
Investigative: PMID23916253C17 (inhibitor)
